CCR4-NOT complex binding
Mus musculus, Gene Ontology annotations

Binding to a CCR4-NOT complex.

Identifier: GO:1905762
Parent terms: is a protein-containing complex binding
Aspect: molecular function
Evidence codes: IBA biological aspect of ancestor; IEA electronic annotation; ISO sequence orthology

Genes annotated directly (4):
- Garre1 (granule associated Rac and RHOG effector 1): enables, ISO
- Helz (helicase with zinc finger domain): enables, ISO
- Marf1 (meiosis regulator and mRNA stability 1): enables, IBA
- Rc3h1 (RING CCCH (C3H) domains 1): enables, IEA; ISO
